# Absent thoracic vertebra

Organism: Homo sapiens
Source: Human Phenotype Ontology gene annotations

A developmental defect characterized by agenesis of one or more vertebral bodies of the thoracic spine.

Genes with this phenotype in their diseases (1):
- NR6A1 (nuclear receptor subfamily 6 group A member 1): oculovertebral syndrome (OMIM:621277, 8/10)

Identifier: HP:0031176
Parent terms: is a Absent vertebra
